Organism: Homo sapiens
Source: DisGeNET, all sources
Class: Disease or Syndrome

Score 0.3 or more (1):
MRE11

Score below 0.1, mostly text-mined (10):
ATM NBN SETX BRCA2 H2AX LHCGR RAD50 APTX NLRP2 PDIK1L

Disease: Ataxia-Telangiectasisa-Like Disorder 1
UMLS: C4012790
